Organism: Danio rerio
Source: Gene Ontology annotations
Aspect: biological process
Evidence codes: IDA direct assay; IEA electronic annotation; IMP mutant phenotype; ISS sequence or structural similarity

Genes annotated directly (2):
- apela: acts upstream of or within, IDA PMID:24407481 | involved in, IMP PMID:24316148; IDA PMID:24407481; IEA
- apln (apelin): involved in, ISS

Genes annotated directly: involved in, IEA (4):
aplnr2, aplnra, aplnrb, gpr25

GO term: apelin receptor signaling pathway
A G protein-coupled receptor signaling pathway initiated by apelin binding to its receptor on the surface of a target cell, and ending with the regulation of a downstream cellular process.
Identifier: GO:0060183
Synonyms: apelin receptor signalling pathway
Parent terms: is a G protein-coupled receptor signaling pathway
